# gonadotropin-releasing hormone receptor binding

Organism: Sus scrofa
Source: Gene Ontology annotations
Aspect: molecular function
Evidence codes: IBA biological aspect of ancestor

Binding to a receptor for gonadotropin-releasing hormone (GnRH), a peptide hormone that is synthesized and released by the hypothalamus and is responsible for the release of follicle-stimulating hormone (FSH) and luteinizing hormone (LH) from the anterior pituitary.

Genes annotated directly (2):
- GNRH1 (gonadotropin releasing hormone 1): enables, IBA
- GNRH2 (gonadotropin releasing hormone 2): enables, IBA

Identifier: GO:0031530
Synonyms: GnRH receptor binding; gonadotrophin-releasing hormone receptor binding
Parent terms: is a peptide hormone receptor binding
